Organism: Saccharomyces cerevisiae S288C
Source: Saccharomyces Genome Database phenotype annotations

Genes whose perturbation gives this phenotype (1):
- YPR147C (bifunctional triacylglycerol lipase/ester hydrolase): null, classical genetics, increased accumulation of 9Z-docosenoic acid PMID:29491250

Phenotype: chemical compound accumulation: increased (docosenoic acid)
Parent terms: is a chemical compound accumulation: increased
